microRNA set: regulation of circadian sleep/wake cycle, REM sleep (GO:0042320)
Species: Mus musculus
Database: miEAA, GO Annotations indirect mature

microRNAs (2):
- mmu-miR-7b-5p
- mmu-miR-1958
